# ACTG1

Organism: Homo sapiens
Source: Harmonizome dataset Pathway Commons Protein-Protein Interactions
Set type: interacting protein
Association: protein-protein associations from low-throughput or high-throughput protein-protein interaction data
Measurement: association by data aggregation

actin gamma 1. Actins are highly conserved proteins that are involved in various types of cell motility, and maintenance of the cytoskeleton. In vertebrates, three main groups of actin isoforms, alpha, beta and gamma have been identified. The alpha actins are found in muscle tissues and are a major constituent of the contractile apparatus. The beta and gamma actins co-exist in most cell types as components of the cytoskeleton, and as mediators of internal cell motility. Actin, gamma 1, encoded by this gene, is a cytoplasmic actin found in non-muscle cells. Mutations in this gene are associated with DFNA20/26, a subtype of autosomal dominant non-syndromic sensorineural progressive hearing loss. Alternative splicing results in multiple transcript variants.[provided by RefSeq, Jan 2011] (NCBI Entrez Gene Database, 71)

Genes (1298):
AARS1, ABCC3, ABCD1, ABCE1, ABHD16A, ABLIM1, ABLIM3, ABO, ACACA, ACADVL, ACER3, ACLY, ACO2, ACOT8, ACSL4, ACSL5, ACSS2, ACTA1, ACTA2, ACTB, ACTBL2, ACTC1, ACTG2, ACTN1, ACTN2,
ACTN3, ACTN4, ACTR1A, ACTR1B, ACTR2, ACTR3, ADD1, ADIPOR1, ADK, ADNP, ADRB2, AFAP1, AFG3L2, AGPAT5, AGR2, AHCY, AHNAK, AICDA, AIFM1, AIMP1, AKAP8, AKR7A2, ALAD, ALB, ALDH18A1,
ALDH1L2, ALDH2, ALDH8A1, ALDOA, ALYREF, ANKRD18A, ANP32B, ANPEP, ANXA1, ANXA11, ANXA2, ANXA4, ANXA5, ANXA6, ANXA7, AP1B1, AP1G2, AP2A1, AP2A2, AP2B1, AP2M1, AP2S1, AP3B1, AP3D1, AP3S1,
APEH, APEX1, APOE, APOL2, APRT, ARAF, ARCN1, ARF1, ARF4, ARF5, ARFGEF2, ARHGAP1, ARHGAP4, ARHGDIB, ARHGEF2, ARHGEF7, ARL2, ARPC1A, ARPC1B, ARPC2, ARPC3, ARPC4, ARPC5, ARPC5L, ARRB1,
ASAH1, ASS1, ATAD1, ATAD3A, ATAD3C, ATF7IP, ATG7, ATL3, ATP1A1, ATP1A2, ATP1A3, ATP1A4, ATP2A1, ATP2A2, ATP2A3, ATP2B1, ATP2B2, ATP2B3, ATP2B4, ATP4A, ATP5F1A, ATP5F1B, ATP5MF, ATP5PO, ATP6V1A,
ATP6V1B2, ATP6V1C1, ATP6V1E1, ATP6V1H, ATXN10, AXIN1, BABAM2, BAG6, BANK1, BCAP31, BCLAF1, BMI1, BPNT1, BRCA1, BRK1, BUB3, BZW1, BZW2, C11ORF48, C11orf58, C1QBP, CAB39L, CACNA1S, CALM1, CALML5,
CAMK2D, CAMK2G, CAND1, CANX, CAP1, CAP2, CAPG, CAPN2, CAPN5, CAPZA1, CAPZA2, CAPZA3, CAPZB, CARD9, CARS1, CASP10, CASP3, CAT, CAVIN1, CAVIN3, CBFB, CBL, CBLB, CBR1, CBS,
CCDC22, CCM2L, CCN2, CCT2, CCT3, CCT5, CCT6A, CCT7, CCT8, CD44, CD46, CD59, CD81, CD9, CDC37, CDC42, CDC42BPB, CDH1, CDK1, CDK2, CDK6, CDKN2A, CDYL, CEP250, CES2,
CFL1, CFL2, CHCHD3, CHI3L1, CHMP2A, CHMP4B, CHUK, CKAP4, CKAP5, CKB, CLDN3, CLGN, CLIC1, CLINT1, CLTA, CLTC, CLTCL1, CNN2, CNOT10, CNOT11, CNOT3, CNP, COASY, COG1, COG4,
COG6, COL1A1, COLGALT1, COMMD5, COPA, COPB1, COPB2, COPE, COPG1, COPG2, COPS2, COPS3, COPS4, COPS5, COPS6, COPS7A, COPS7B, COPS8, COPZ1, COQ8A, CORO1B, CORO1C, CORO7, COTL1, COX6C,
CPNE1, CPSF6, CPT1A, CSDE1, CSE1L, CSK, CSNK2A1, CSNK2A2, CSNK2B, CST4, CSTF3, CTBP2, CTNNA1, CTNNB1, CTNND1, CTNND2, CTPS1, CTPS2, CTSB, CTTN, CUL2, CUL3, CUL4A, CUL4B, CUTA,
CYBB, CYC1, CYFIP1, CYFIP2, CYLD, CYRIA, CYRIB, DAB2, DAPK3, DARS1, DBN1, DCTN2, DDB1, DDOST, DDX17, DDX25, DDX39B, DDX3X, DDX41, DDX47, DDX5, DDX6, DES, DHCR24, DHCR7,
DHX15, DHX16, DHX9, DIAPH1, DIS3, DISC1, DLAT, DLD, DLST, DMAP1, DNAAF5, DNAJA1, DNAJA2, DNAJB11, DNAJB12, DNAJC9, DNASE1, DNM1, DNM1L, DNM2, DNM3, DOCK1, DOCK5, DOCK8, DPM3,
DPYSL2, DRG1, DST, DSTN, DTYMK, DUT, DYNC1H1, DYNC1I2, DYNC1LI1, DYNC1LI2, DYNLL1, ECPAS, ECSIT, EED, EEF1A1, EEF1D, EEF1G, EEF2, EFHD2, EFTUD2, EGFR, EHD1, EHD4, EIF2A, EIF3B,
EIF3D, EIF3F, EIF3H, EIF3L, EIF3M, EIF4A1, EIF4A2, EIF4A3, EIF4G1, EIF4G3, EIF5A, EIF6, ELMO1, ELMO2, ELP6, EML4, ENAH, ENO1, EP400, EPB41, EPB41L2, EPHA3, EPPK1, EPS8L1, EPS8L2,
EPS8L3, ERBB2, ERBB3, ERBB4, ERBIN, ERC1, ERGIC3, ERLIN1, ERLIN2, ERP44, ESYT1, ESYT2, ETV3, EXOC3, EXOC4, EXOC5, EZH2, EZR, FAF2, FANCD2, FANCI, FAR1, FARSA, FASN, FBXO25,
FBXO32, FBXO6, FCGBP, FCSK, FDFT1, FEN1, FER, FEZ1, FHL2, FHOD1, FIG4, FKBP8, FLII, FLNA, FLNB, FLNC, FLOT2, FN1, FNTA, FNTB, FOSL1, FOXP1, FPR1, FSCN1, FUBP1,
FYN, G3BP1, G6PD, GABARAP, GALK1, GANAB, GAPDH, GARS1, GART, GBE1, GDI1, GET3, GET4, GFPT1, GFPT2, GIT2, GLMN, GMFB, GMPS, GNA12, GNA13, GNAI2, GNAI3, GNAL, GNAO1,
GNAS, GNAT3, GNE, GPA33, GPN1, GRB2, GRK2, GRK3, GRWD1, GSK3B, GSN, GSTM1, GSTM3, GSTM5, GSTP1, GTF2I, GZMA, GZMK, H1-0, H1-2, H1-3, H1-6, H2AC13, H2AC19, H2AX,
H2BC3, H2BC5, H2BC9, H3C2, H4C6, HACD3, HADHA, HADHB, HARS1, HAT1, HCLS1, HEATR3, HELLS, HK1, HLA-A, HLA-B, HMGB1, HMGCS1, HNRNPA1, HNRNPA2B1, HNRNPC, HNRNPD, HNRNPF, HNRNPH1, HNRNPH2,
HNRNPH3, HNRNPK, HNRNPM, HNRNPR, HNRNPU, HSD17B3, HSP90AA1, HSP90AA2P, HSP90AA4P, HSP90AB1, HSP90AB2P, HSP90AB4P, HSP90B1, HSPA1B, HSPA1L, HSPA2, HSPA4, HSPA5, HSPA6, HSPA8, HSPA9, HSPB1, HSPD1, HSPH1, HTRA1,
HTT, HUWE1, IARS1, IARS2, IDH1, IDH2, IFIT5, IFRD1, IFT54, IGF2BP3, IGHA1, IGKC, IKBIP, IKBKB, IKBKE, IKBKG, IL20RA, ILF3, ILKAP, IMMT, IMPDH2, INPP5D, INPP5J, INPP5K, INPPL1,
IPO4, IPO5, IPO7, IPO8, IPO9, IQGAP1, IQGAP2, IQGAP3, ITGA2, ITGA3, ITGA4, ITGA6, ITGB1, ITGB2, ITGB3BP, ITGB4, ITPR3, KARS1, KAT5, KCTD12, KHDRBS1, KHSRP, KIF2A, KIF5A, KIF5B,
KIF5C, KLC1, KLC4, KNTC1, KPNB1, KRT1, KRT10, KRT17, KRT18, KRT32, KRT7, KRT8, KRT9, KTN1, LANCL1, LAP3, LARS1, LAS1L, LASP1, LBR, LCP1, LDHA, LDHAL6A, LDHB, LGALS1,
LGALS13, LGALS4, LGR4, LIG4, LIMA1, LIMS1, LMAN2, LMNA, LMO7, LPCAT1, LPCAT2, LRPPRC, LRRC47, LRRC57, LRRC8C, LRRFIP1, LRRFIP2, LRRK2, LSP1, LTN1, LUC7L2, LUZP1, M6PR, MAGED2, MAP1A,
MAP2K6, MAP3K1, MAP3K14, MAP3K3, MAP3K7, MAP4, MAP7, MAPK1, MAPK3, MAPK6, MAPK8, MAPRE2, MARCKS, MARCKSL1, MARS1, MATR3, MAX, MCM2, MCM3, MCM4, MCM6, MDH1, MDK, MDM2, MEPCE,
MINPP1, MLH1, MMRN1, MMS19, MOGS, MORF4L1, MORF4L2, MPRIP, MRGBP, MROH1, MRPL53, MSH2, MSH5, MSN, MTA2, MTHFD1, MTHFD2, MTR, MUC2, MVB12A, MX1, MYC, MYG1, MYH1, MYH10,
MYH11, MYH13, MYH14, MYH2, MYH3, MYH4, MYH6, MYH7, MYH7B, MYH8, MYH9, MYL1, MYL12A, MYL12B, MYL3, MYL6, MYL6B, MYLK2, MYO18A, MYO1A, MYO1B, MYO1C, MYO1D, MYO1E, MYO1F,
MYO3A, MYO3B, MYO6, MYOC, MZT2B, NAA15, NABP2, NACA, NADSYN1, NANS, NAP1L1, NAP1L4, NAT1, NCAPG, NCF1, NCF4, NCKAP1, NCKAP1L, NCLN, NCSTN, NDFIP2, NDRG1, NDUFAF3, NDUFB4, NDUFS1,
NDUFS2, NDUFS8, NEDD4, NEK9, NEXN, NFKBIA, NFKBIB, NIBAN1, NIPSNAP1, NIPSNAP2, NOMO1, NOMO2, NONO, NPM1, NR3C2, NRDC, NSF, NT5C3B, NTPCR, NUCB2, NUCLEOLIN, NUDC, NUMA1, NUP107, NUP133,
NUP160, NUP93, OGDH, OGDHL, OLA1, OPA1, OPLAH, OPTN, OSBP, OSBP2, OTULINL, OXSR1, P3H1, PABPC1, PABPC3, PABPC4, PABPN1, PAICS, PAK1, PAK2, PAK3, PAK4, PAK5, PAK6, PARP12,
PARVA, PAWR, PC, PCBP1, PCBP2, PCMT1, PCNA, PDCD10, PDCD6, PDCD6IP, PDHA1, PDHB, PDIA3, PDIA6, PDLIM7, PDXK, PFKFB2, PFKL, PFKM, PFKP, PFN2, PGK1, PGM3, PHACTR4, PHB1,
PHGDH, PHLDB2, PIK3C2A, PIK3C2B, PIK3C2G, PIK3CA, PIK3CB, PIK3CD, PIK3CG, PIK3R1, PIK3R2, PIK3R3, PIK3R5, PIK3R6, PIP, PIP4K2A, PIP4K2B, PIP4K2C, PIP5K1A, PIP5K1B, PIP5K1C, PIPOX, PITPNB, PKLR, PKM,
PLA2G4A, PLAA, PLCB3, PLCD3, PLD1, PLEC, PLEK2, PLG, PLIN3, PLOD1, PLPP2, PLS1, PLS3, PLXNB2, PMS2, POLD1, POLR2E, POU5F1, PPA2, PPIA, PPIB, PPL, PPP1CA, PPP1CB, PPP1CC,
PPP1R12A, PPP1R9A, PPP1R9B, PPP2CB, PPP2R1A, PPP2R2A, PPP3CA, PPP5C, PPP6R3, PPT1, PRDX1, PRKACA, PRKACB, PRKAG1, PRKCA, PRKCD, PRKDC, PRMT1, PRMT5, PRPF6, PRPS2, PRR4, PRRC1, PRSS23, PSAT1,
PSEN2, PSMB5, PSMC3, PSMC4, PSMC5, PSMC6, PSMD1, PSMD11, PSMD12, PSMD13, PSMD14, PSMD2, PSMD3, PSMD5, PSMD6, PSMD7, PTBP1, PTCD3, PTER, PTGDS, PTGFRN, PTGS2, PTK2B, PTP4A2, PTPN1,
PTPN11, PTPRH, PTPRO, PXN, PYCR1, PYGB, QARS, QPCTL, RAB10, RAB11A, RAB11B, RAB15, RAB1A, RAB21, RAB5A, RAB5B, RAB5C, RAB7A, RAB8A, RABL6, RAC1, RAC2, RACGAP1, RACK1, RAD23B,
RAI14, RALB, RALY, RAN, RANGAP1, RAP1A, RAPGEFL1, RARS1, RBBP4, RBBP7, RBM14, RBM39, RBMS2, RBMX, RBPJ, RBX1, RCC2, RCN1, RDX, REL, RELA, RELB, RFC4, RHOC, RHOG,
RHOJ, RHOQ, RIF1, RIGI, RIN2, RIPK1, RIPK2, RIPK3, RNF130, RNF2, RNH1, RNPEP, RO60, RPL10, RPL10A, RPL11, RPL12, RPL13, RPL14, RPL18, RPL18A, RPL19, RPL21, RPL23, RPL23A,
RPL24, RPL26, RPL27, RPL27A, RPL3, RPL30, RPL31, RPL35A, RPL36, RPL4, RPL5, RPL7, RPL8, RPLP0, RPLP2, RPRD1B, RPS11, RPS13, RPS14, RPS15A, RPS16, RPS18, RPS19, RPS2, RPS20,
RPS23, RPS25, RPS26, RPS27, RPS27L, RPS28, RPS3, RPS3A, RPS4X, RPS4Y1, RPS5, RPS6, RPS6KA1, RPS6KA2, RPS6KA3, RPS6KA5, RPS7, RPS8, RPS9, RPSA, RRBP1, RRM1, RSU1, RUNX1, RUVBL1,
RUVBL2, S100A6, S100A8, S100A9, SAFB2, SAMHD1, SAR1B, SARNP, SART3, SCAMP3, SCCPDH, SCFD2, SCIN, SCP2, SCYL1, SDF2L1, SDHA, SEC23A, SEC23B, SEC31A, SEC61A1, SEC63, SELENBP1, SENP3, SEPTIN11,
SEPTIN2, SEPTIN6, SEPTIN7, SEPTIN9, SERBP1, SERPINB1, SERPINB6, SERPINB8, SERPINF1, SERPINH1, SET, SETD3, SF3A1, SF3A3, SF3B2, SF3B3, SFPQ, SFXN1, SFXN3, SGTA, SH3BP1, SH3BP4, SH3GL2, SHC1, SHMT2,
SLC1A5, SLC25A1, SLC25A11, SLC25A12, SLC25A13, SLC25A22, SLC25A23, SLC25A24, SLC25A3, SLC25A4, SLC25A5, SLC25A6, SLC3A2, SLC7A5, SLFN5, SLK, SMAP1, SMARCA5, SMARCB1, SMC4, SMG1, SMTN, SMU1, SNAP25, SNRPA,
SNRPB, SNRPD2, SNX1, SNX2, SORBS1, SOS1, SP1, SPECC1, SPECC1L, SPTAN1, SPTBN1, SPTLC1, SQOR, SQSTM1, SRC, SRP14, SRP54, SRP68, SRP72, SRP9, SRPRA, SRSF10, SSBP1, SSR1, SSR4,
SSRP1, ST13P4, ST3GAL3, STAP2, STARD10, STAT1, STAT3, STIP1, STRN3, STX3, STX7, STXBP2, SUMO1, SUMO2, SUMO3, SUMO4, SUN2, SUPT16H, SURF4, SUZ12, SVIL, SYNCRIP, SYNPO, TAB2, TAGLN,
TAGLN2, TALDO1, TAOK2, TARS1, TCF12, TCP1, TECR, TF, TFAM, TFRC, TGIF2LY, TGM1, TGM2, THOC1, THRAP3, TIMM50, TKFC, TKT, TLE3, TLN1, TMOD3, TMPO, TMSB4X, TMSB4Y, TNFRSF1A,
TNFRSF1B, TNFRSF21, TNIK, TNPO1, TNPO2, TOPBP1, TOR1AIP1, TP53, TP53I3, TPD52, TPM1, TPM2, TPM3, TPP1, TPRG1L, TPT1, TRADD, TRAF1, TRAF2, TRAF6, TRAP1, TRAPPC3, TRIM21, TRIM23, TRIM28,
TRIP13, TSC2, TSGA10, TSN, TTC39B, TTN, TUBA1A, TUBA1B, TUBA1C, TUBA4A, TUBAL3, TUBB, TUBB1, TUBB2A, TUBB2B, TUBB3, TUBB4A, TUBB4B, TUBB8, TUBG1, TUFM, TXN, TXN2, UACA, UBA1,
UBA52, UBA7, UBB, UBC, UBD, UBE2O, UBE2Q2, UBE3C, UBE4B, UBL4A, UBQLN1, UBQLN2, UBXN1, UCHL5, UGDH, UGP2, UNC45A, UQCRC2, USO1, USP15, USP26, USP42, VAC14, VAMP8, VARS1,
VASP, VAV2, VAV3, VCL, VCP, VDAC2, VIL1, VIM, VPS35, VPS4A, VPS4B, VPS51, VPS72, VSNL1, VTA1, WASF1, WASF2, WASHC2C, WASHC3, WASHC4, WASHC5, WASL, WDCP, WDR1, WDR11,
WDR5, WDR77, WIPF1, WNK1, XPO1, XPO4, XPO5, XPO7, XPOT, XRCC4, XRCC5, XRCC6, YBX1, YME1L1, YWHAE, YWHAG, YWHAH, YWHAQ, YWHAZ, ZER1, ZMPSTE24, ZW10, ZWILCH

Link: http://www.ncbi.nlm.nih.gov/gene/71
